Organism: Homo sapiens
Source: ChEA3, ARCHS4 co-expression library
Content: the 300 genes whose expression follows the factor's most closely across public RNA-seq samples

Co-expressed genes (300):
FOXA1, HID1, STARD10, GATA3, EPN3, MLPH, XBP1, CORO1B, ESRP2, GRHL2, ALDH3B2, RBBP8NL, AKT1, CYB561, CREB3L4, CANT1, BCAM, NHERF2, KRT8, CDH1, RAB1B, SSH3, KRT19, NHSL3, SMARCD2,
ESR1, SACK1H, KLK2, ERGIC1, TRIM37, LLGL2, ERBB3, CDC42BPG, IRX3, ZBTB42, GREB1, HSPB1, SEC16A, SH3GLB2, SLC2A4RG, CLDN3, RHPN1, SLC39A6, DDR1, CRACR2B, FASN, TMPRSS2, SREBF1, SLC9A2, BCAS3,
PAK4, SLC45A3, ST14, EEF1A2, CSDE1, AP1M2, TJP3, JUP, MARK2, NKX3-1, KRT18, FKBP4, CELSR1, SAPCD2, TMEM184A, ZNF217, NHERF1, ELMO3, IRX5, GALNT6, PPDPF, EFHD1, RAB25, JPT2, CACNA1H,
NUMA1, SLC25A10, IGSF3, GNB2, TBC1D9, MYO5C, NECTIN2, PLXNB2, ARHGEF16, NPDC1, GSE1, ARRDC1, SEMA3F, PTPA, PCNX3, CNOT12, PSMD6, RGL2, BICDL2, CPT1A, ATP2C2, ADCY6, PROM2, PTPRF, RPS6KB1,
PKP3, SPINT1, TMC4, TSPAN15, CERS2, SYNGR2, TBC1D9B, GFRA1, AGR2, CACNG4, CAMSAP3, MUC1, AR, AP1S1, DOK7, PPP1R16A, LRRC26, TMEM132A, SULF2, G6PD, ADAM15, USP32, IQANK1, SPTSSB, TTC39A,
CASZ1, KIF12, APH1A, GIPC1, KRT80, PRLR, TRPS1, NCOA3, GRINA, ZBTB7B, EVPL, ZNF664, AZGP1, BLTP2, RHBDF1, INHBB, CENPB, FXYD3, CYP4F23P, ESRP1, SPON2, HOXC13, CEP170B, SPATA20, TSPAN13,
TRAF7, SCRIB, ZNF512B, ACP3, TFF1, PRR15, EPS8L2, ENTPD2, SLC29A2, ARHGAP39, WWC1, CASKIN2, MYO1C, MAZ, RHOD, IL17RC, H2AJ, CELSR2, KLK4, ABCC11, TNRC18, VPS37C, VWA1, CLDN7, PRR15L,
EPS8L1, SPINT2, S100A16, LSR, HOXC11, INPPL1, ENSA, N4BP3, KCTD3, ANKRD30A, DEGS2, TPRN, EMP2, PIEZO1, CDC50B, RAD23B, EIF4G1, ZNF703, PMEPA1, LRATD2, VANGL1, MYH14, DYNC2I2, FAM120A, APPBP2,
CGN, SHROOM3, SIPA1L3, TFF3, HMG20B, PRMT6, CLTC, SEMA3C, PREX1, CRABP2, ACACA, SLC44A4, EEIG1, CAPNS1, RTN4RL1, P4HB, EPHB4, CDC42BPB, SLC39A7, PRAC1, ARF3, CAPN1, SPTBN2, BCL9L, TMEM63B,
PYCR1, SCYL1, REPIN1, TM7SF2, HDGF, GNPNAT1, PNPLA7, HDLBP, TRPM4, TMEM64, CCDC78, ATP8A2P1, SYT7, SERINC2, TMEM141, CDS1, MAL2, TRAF4, FOXP4, GJD3, LAD1, ABHD11, DLG5, THEM6, GPR160,
CUEDC1, PYGO2, KRT19P1, TRPM8, SLC1A5, BRIP1, KIFC2, NACC1, SCUBE2, NPEPL1, ARHGAP35, PRSS8, PFKL, GALNT3, ANAPC2, ESRRA, LMX1B, AKT1S1, CAPN9, LRP5, TMEM54, COPG1, NECAB3, NET1, RHOB,
SMIM14, ELAPOR1, CCDC85C, DOP1B, ARHGAP8, EHF, CBX4, ITPR3, TFAP2C, ZNF768, BMP7, TRIM3, CWH43, LRRC45, DUS1L, NRAS, PWWP2B, SRMS, INTS1, HIPK1, PIK3R2, PLXNB1, DNPEP, SLC27A4, HAGHL

Transcription factor: SPDEF (SAM pointed domain containing ETS transcription factor)
